Cell type: Natural killer cell, Brain
Species: Mus musculus
Database: CellMarker 2.0
Cell Ontology: CL:0000623
Papers: A single-cell atlas of mouse brain macrophages reveals unique transcriptional identities shaped by ontogeny and tissue environment. Nature neuroscience 2019 (PMID 31061494) | Targeting the αv integrin/TGF-β axis improves natural killer cell function against glioblastoma stem cells. The Journal of clinical investigation 2021 (PMID 34138753) | CCR2 deficiency alters activation of microglia subsets in traumatic brain injury. Cell reports 2021 (PMID 34551293) | Benchmarking atlas-level data integration in single-cell genomics. Nature methods 2021 (PMID 34949812) | RAGE Inhibitors as Alternatives to Dexamethasone for Managing Cerebral Edema Following Brain Tumor Surgery. Neurotherapeutics : the journal of the American Society for Experimental 2022 (PMID 35226341) | Sublethal enteroviral infection exacerbates disease progression in an ALS mouse model. Experimental & molecular medicine 2022 (PMID 35379934)
Tissue: Brain
Condition: normal

Marker genes (39):
- Klrk1 (killer cell lectin-like receptor subfamily K, member 1): experiment (PMID 34138753)
- Fas (Fas cell surface death receptor): reported as CD95; experiment (PMID 34138753)
- Cd9 (CD9 antigen): experiment (PMID 34138753)
- Cd69 (CD69 antigen): experiment (PMID 34138753)
- Eomes (eomesodermin): experiment (PMID 34138753)
- NKP44: experiment (PMID 34138753)
- Klrc2 (killer cell lectin-like receptor subfamily C, member 2): reported as NKG2C; experiment (PMID 34138753)
- Cd27 (CD27 antigen): experiment (PMID 34138753)
- NKP30: experiment (PMID 34138753)
- Klrg1 (killer cell lectin-like receptor subfamily G, member 1): experiment (PMID 34138753)
- Mki67 (antigen identified by monoclonal antibody Ki 67): reported as Ki67; experiment (PMID 34138753)
- GrA: experiment (PMID 34138753)
- Gzmb (granzyme B): experiment (PMID 35226341)
- GNLY: experiment (PMID 34949812)
- Il2ra (interleukin 2 receptor, alpha chain): reported as CD25; experiment (PMID 34138753)
- Fcgr3 (Fc receptor, IgG, low affinity III): reported as CD16; experiment (PMID 34138753)
- Tnfsf10 (tumor necrosis factor (ligand) superfamily, member 10): experiment (PMID 34138753)
- Ncr1 (natural cytotoxicity triggering receptor 1): experiment (PMID 34551293)
- Sell (selectin, lymphocyte): reported as CD62L; experiment (PMID 34138753)
- Itgae (integrin alpha E, epithelial-associated): reported as CD103; experiment (PMID 34138753)
- Tigit (T cell immunoreceptor with Ig and ITIM domains): experiment (PMID 34138753)
- GrB: experiment (PMID 34138753)
- Klrb1c (killer cell lectin-like receptor subfamily B member 1C): reported as NK1.1; experiment (PMID 31061494, 35379934)
- Siglec7: experiment (PMID 34138753)
- Cd2 (CD2 antigen): experiment (PMID 34138753)
- Cd160 (CD160 antigen): experiment (PMID 34949812)
- Cd247 (CD247 antigen): experiment (PMID 34138753)
- Klrc1 (killer cell lectin-like receptor subfamily C, member 1): reported as NKG2A; experiment (PMID 34138753)
- Nkg7 (natural killer cell group 7 sequence): experiment (PMID 34949812)
- DNAM: experiment (PMID 34138753)
- Ccr6 (C-C motif chemokine receptor 6): experiment (PMID 34138753)
- CD8: experiment (PMID 34138753)
- CD57: experiment (PMID 34138753)
- Havcr2 (hepatitis A virus cellular receptor 2): experiment (PMID 34138753)
- PANKIR: experiment (PMID 34138753)
- T-BET: experiment (PMID 34138753)
- Cd244a (CD244 molecule A): reported as 2B4; experiment (PMID 34138753)
- Lag3 (lymphocyte-activation gene 3): experiment (PMID 34138753)
- Entpd1 (ectonucleoside triphosphate diphosphohydrolase 1): experiment (PMID 34138753)
